Organism: Mus musculus
Source: miEAA, GO Annotations indirect mature

microRNAs (11):
- mmu-miR-669a-3p
- mmu-miR-17-5p
- mmu-miR-344e-3p
- mmu-miR-669a-3-3p
- mmu-miR-669o-3p
- mmu-miR-425-5p
- mmu-miR-210-3p
- mmu-miR-344d-3p
- mmu-miR-410-3p
- mmu-miR-1912-3p
- mmu-miR-126a-5p

microRNA set: polarity specification of anterior/posterior axis (GO:0009949)
